Organism: Homo sapiens
Source: Harmonizome dataset COMPARTMENTS Curated Protein Localization Evidence Scores
Set type: cellular component
Association: protein-cellular component associations by integrating evidence from manual literature curation
Measurement: association by literature curation

Genes (11):
ARL6, DNAI1, RPGR, DNAH11, DNAH9, DNAH5, RPGRIP1L, TPGS1, TEKT2, TEKT1, NPHP1

Set: ciliary cytoplasm
All of the contents of a cilium, excluding the plasma membrane surrounding the cilium. (Gene Ontology, GO_0097014)
